17724462-TableS1
Homo sapiens, Harmonizome dataset GeneSigDB Published Gene Signatures

Study: PMID:17724462
Link: http://genesigdb.org/genesigdb/signaturedetail.jsp?signatureId=17724462-TableS1
Set type: PubMedID
Association: gene-PubMedID associations by PubMedID of publication reporting gene signature
Measurement: association by data aggregation

Genes (1442):
CCNJL, S100P, C4A, SRPRA, TARDBP, AP3M1, POLR2E, GATD1, LBR, CUL3, ADPGK, TMEM187, PAK1IP1, TRERF1, LAMB3, DMAC1, CCDC50, NR2F2, CAPZA2, PARVA, SLC6A8, UBE4B, PAPOLA, TMEM64, MACIR,
SNRPG, SFXN1, NSD2, ZNF507, H2AC12, NR4A1, WDR5B, PNISR, CASP1, SAR1A, SYK, ESAM, HIVEP2, LYPD6, API5, PSMC5, TACC1, ENOX1, THAP5, IFITM1, PIGF, SMURF2, ENTPD3, EIF5A, LIFR,
NMI, ANP32A, LAMC1, MLF1, C1QB, GNAQ, GLRB, PPFIA1, EGR1, SURF4, DAG1, BAG5, CXCL2, ZNF765, ABCA7, L3HYPDH, CBR3, DCP1A, PTP4A2, SLC22A5, GTF2F2, MISP, SECISBP2, ABCC9, SSPN,
OSTM1, TMEM41B, ORM1, ROCK2, TPD52L2, ABCA1, ACYP2, TNFSF10, CDC23, MRPS24, BAG2, LHX2, H2BC21, GBP3, ZNF367, GINS3, CMTM4, BTG3, PROCR, RIMKLA, MED22, ALDH5A1, OGDHL, CGREF1, PLA2G4A,
FAM3C, GLI3, SNRPD2, KCNJ8, PLEKHF2, RBM3, PRTFDC1, PCMTD1, NSF, CD248, EPHX1, NECAP2, FBXO5, NRBP2, ARFGEF1, RIPK2, PROSER1, SLC27A5, MMP7, PTGFR, SPAST, PKN1, KRT34, H2BC15, IMPA1,
PKD2, H2AC25, MEPCE, CASP3, LMBR1, CAPZA1, ENC1, RCC2, RGS10, TCAIM, SNTB2, WWOX, GEM, SDF4, ZRANB1, ENO2, CENPF, STARD3NL, ROR1, HMOX1, MALT1, GID8, CCNG2, SCPEP1, TOM1,
IL1RAP, RNF13, NLRP3, SAMD9, LYRM7, TRIM6, WBP4, EIF4G2, CNIH4, CPSF6, CDC14A, CASP9, BRD4, F2R, NUDT21, KIAA1958, FOXN3, ARSK, E2F8, STEAP3, SALL4, RPL4, HOXA13, TRA2A, LMO4,
TMEM154, GOLGA3, ACTL6B, ACTB, SLFN11, ZNF37A, ATP5MC1, TMC5, ADAMTS6, CARD9, SP100, SSTR1, RAI14, H2AX, SH3BGR, TRIM8, DNAJB1, SPHAR, ANKRD17, B4GALT1, FZD4, KRT18, RBM25, BATF2, CHURC1,
VAV2, PHLDA2, SMU1, ZNF106, H2BC12L, NGEF, MEST, COX7C, ABCG2, PARD6B, EPAS1, P4HA1, FOS, ST3GAL1, FBXL3, SRD5A1, ARL1, HIPK1, SORBS3, ST6GAL1, EXOC3, NT5DC2, UROS, LANCL1, KRTAP4-7,
CSTF2, LAMP2, RHOF, HK2, ARHGEF9, TMCC1, PRDX2, SLC4A4, LPP, QKI, FAIM, HSD17B2, IGF2BP2, CPNE4, CLCN5, RNF11, ATP5MC2, PTPRF, APOE, MKNK2, UAP1, SLC4A11, TBPL1, NBN, CRLS1,
TGFB1, NUMB, LRTM1, SPEG, RCBTB1, CBR4, B3GNT3, SLC35B2, LIMK1, GALNT7, UGP2, PLSCR1, H2AZ2, REEP4, PTBP1, AMBP, TOMM20, OXNAD1, TRMT5, RPSA, TNC, LIMS1, USP21, SUGCT, TOMM22,
IGSF8, SLC38A2, ETV5, MARCHF4, CEP290, ACTG2, YTHDC2, PTGES, SERBP1, FBXO9, VGLL4, ABITRAM, PBX3, H2AC7, ZC3H12D, KCTD20, PRDX3, ADGRF4, SPRYD7, ACYP1, UBE2Q2, PCGF3, NOC3L, USF3, LCN2,
PRDM12, KIAA0408, BSG, BCL2A1, RRP1B, CYP2J2, NDFIP2, SH3BGRL3, VCL, SMS, EPB41L4B, ABCC3, SPINT2, TMEM92, TLE4, SH2D5, UCP2, SYNCRIP, AKR1C4, NSMF, CNEP1R1, HEXIM1, SGCB, NMT2, PIP4P2,
DGKD, DET1, SMIM7, VASN, EPSTI1, UBE2G2, LAMP1, SCRN1, HPRT1, TRIM45, TMEM132A, TUBB6, SLC31A2, MT1G, RSU1, IARS1, CRISPLD1, RALBP1, MUC5AC, SGPP1, INSIG2, GNAI2, ELMOD2, CEACAM6, KPNB1,
ZNF302, CEP41, RPS12, TAP1, VAPB, TERF1, PLCE1, HERC5, RGS4, RAPGEF1, MT2A, ZNRF1, TATDN1, RNF7, SPINT1, CUL5, ARMC7, SH2B3, CCN2, ACKR3, NMU, MAP2K4, NNMT, USP46, IQCK,
PRELID3A, ONECUT2, TSPYL1, CDK2AP1, COPS5, CCDC191, PLPP6, ATP8B2, MAP4K4, PDK1, H2BC11, COTL1, ST3GAL6, SERPINB2, H1-2, MT1E, KITLG, ETV4, SLC7A1, MPDU1, MAPK6, ZBED1, QSOX1, ADAM9, APOBEC3C,
MACROH2A1, SMC1A, NUP210, NPNT, MCAM, RNASEL, PRR11, PRMT2, FAM111B, EHMT1, GNAI1, RAD23B, GCNA, SNHG8, ZSWIM5, CLSPN, RSAD2, TRIM38, PNPLA2, GCH1, JMJD4, SERPINE1, ANKRD46, TENT5C, GRK6,
RBP4, TGFB2, DTX3, AFAP1, PRPS1, WDR35, SHB, KCTD10, CXCL6, GCC2, ALDH1A3, CALCOCO2, FBXL12, SEPSECS, H2BC14, CFHR3, G0S2, PARP14, CLINT1, SERPINI1, CEP72, GPR157, KIAA0513, ANXA3, RIDA,
SSB, IER5L, BASP1, GABARAP, CREM, PRMT3, SSX2IP, XAF1, ULK1, MALL, PREX1, PBX1, EHBP1L1, HOXA4, RBMS3, TMEM45A, GK, ARL5B, TRIM22, ZBTB47, TSPYL5, ROBO1, DFFB, GFM2, PHTF1,
GNB5, VEGFA, EPHB3, HOXB13, KIF2A, LTBR, MTMR9, NDUFB5, TUBB1, RAD51C, OSGEP, HP, FABP4, SLC9A6, EIF2S1, CNN3, C4orf33, TCF4, SPOCK2, KCNN4, PARP12, ALDH1A1, KIF13A, RIOK3, PAFAH1B2,
ERC1, BAIAP3, TGOLN2, TNRC6B, CLOCK, POFUT2, STING1, ARL6IP6, PDZD8, ARHGAP22, NDUFB4, ZNF790, RBSN, ITIH1, TMEM126B, GSPT1, YEATS2, SFTPC, CFAP251, MST1, MX2, CDK7, CDS1, B2M, ANLN,
LARP6, ZGPAT, PAQR8, S100A6, USP36, CDK6, TMEM121, NOP10, TMEM127, CA3, KLF2, COPS7B, GATAD1, RCN1, MMP13, OLFM1, COL4A6, TMEM158, COA6, ATP2A2, NF2, LEPROT, LPGAT1, MAL, ACSL3,
HESX1, RAC2, PLD1, EPHA2, MT1B, ACTG1, KLF11, H2BC5, THEMIS2, FOXQ1, ARHGAP28, ARSJ, INAVA, PLEKHB2, MMAA, SERINC1, YWHAQ, CRIPT, KCNK1, AHRR, PPP3CC, KEAP1, WWP1, VAMP4, PLEKHA3,
KCNJ2, GPRC5B, CDKN2C, NHERF1, SCD, DIMT1, CCNT2, PDCD6, NUP50, SET, KRT14, OAS2, HMGCR, MFSD1, PEX19, CRTAP, SLC25A27, RABGAP1L, PPA1, DPM3, LTO1, EGR2, DDR1, SPOCD1, NIPSNAP2,
VEGFC, GOLGA2, DCXR, HSPA9, HBA1, RAB4A, TJP2, NUP160, REEP3, PLCXD1, UBE2W, SCARB1, NUDT15, ITGA3, NCBP1, LAMP3, DNAJC11, RAB3D, CASP5, CEACAM1, BCKDHB, B4GALT6, LRRC8A, YME1L1, FOSB,
FAM89A, AGR2, HERPUD2, SLC1A3, SOX21, PAFAH1B1, GYPC, H2AC21, CTSC, PLCD3, GCLM, RLN2, KATNAL1, SYMPK, FUCA2, MATCAP2, G3BP2, COL6A2, SLC44A1, STAT1, GOLGA4, HDIP1, CRIP2, IMPA2, C5,
HMGN4, TNFAIP3, USP42, PCDH19, PRPSAP1, KCTD5, CXCL8, NFYB, FGF13, WNT4, GNA11, FYTTD1, DAW1, H2BC3, HOXA10, NOTCH2NLA, RHCE, TMEM129, FAH, FER, TBX2, DGKG, PCDH20, STX7, GOPC,
TNRC18, CSNK1G1, ST8SIA2, SYNE2, FBRS, PML, SERPINA3, KDELR2, WDR41, LRRC40, SPTSSA, GCHFR, IL13RA2, CLTRN, PRKCZ, EPN3, CDK2AP2, TCF12, CCDC126, PTPRZ1, ANXA2, GAD1, NMNAT2, GHITM, PDE4A,
ZNF695, CCDC167, CMTM6, AURKA, TANK, SPIN3, CYRIB, VASH2, RYR3, OGT, RBP2, YAF2, SLC25A24, SEMA5A, NECTIN3, FGF1, APOLD1, GPR87, PDCL, IFIT5, ARID1A, STAC, RPS6KA4, CDH11, JUP,
FGFBP1, YWHAZ, MAN2A1, KRTAP1-5, FIBP, TJP1, MXD1, TMED10, HUWE1, SEC14L1, FAM241A, XRCC4, DNAJB7, FAM162A, HS2ST1, ARFIP1, IL6ST, DHCR24, MTARC1, ATP13A3, DUSP1, NANOS1, WFIKKN1, APOA1, KIAA1191,
TMEM140, TLE5, GCNT3, RBM12, TUBA4A, P4HA3, RANBP9, CRIP1, BIK, GPR107, MFAP1, PACSIN2, TCF20, SLC16A9, AMMECR1, S100A10, NPY2R, FBXO7, SLC35F6, YOD1, TGM2, PABPC1, TBCE, THSD1, SP140,
RPS5, VPS54, RPL41, CERS4, GPR68, CTSZ, H2AC6, WDR12, PHACTR3, RASGRP3, SLC12A6, CEMIP, NEBL, ETFRF1, TLCD3A, ACOT2, CYP1B1, ALB, IGFBP6, OCIAD1, SLC12A5, H2AC1, ZNF215, TMTC4, TSPAN2,
RDH10, TUBB4B, DPYSL5, TPRKB, STT3B, RECQL5, CPS1, ECT2, ZNFX1, SOD3, ZNF236, ISG20, GPNMB, PHB1, PFAS, APH1A, ARHGAP12, H2BC9, OSBPL2, IMMP2L, INHBB, SMPD1, SLMAP, SNAPC1, RBPJ,
ENTPD6, DDAH1, PBXIP1, DNAJA1, NMD3, AAMP, SEH1L, ATP5F1E, COL2A1, TSC1, PPFIBP1, NOTCH1, ZBTB25, DLG2, CAV2, CXCL5, TIAM1, CTDNEP1, PLP2, BBS10, RPS13, ATP2C2, ETFDH, BEST3, SPTY2D1,
VNN1, ZNF706, WBP1L, PIP5K1A, FAXDC2, PNO1, MYO1C, TM7SF2, RBM26, SAFB, PROS1, RBM18, NIN, PEX13, PPARD, N4BP2, NMRK1, ELF3, PCBD1, DYNC2I2, METTL2B, UBR1, PDIK1L, WDR76, PLA2G7,
GADD45A, FZD8, CFAP91, STAT2, TCF19, BMPR2, RTF2, HLA-DRA, CREBL2, TDRD7, KMT5A, GABPB2, SDC1, TFF1, DZIP3, IFIH1, POLA1, COX4I1, DNAJB4, CHCHD3, CEPT1, SPATA17, MAPK1, GALNT4, PPP6C,
SEC24D, MIX23, ANKS1B, COMMD8, NCOA1, EGFR, RB1CC1, PAM, BLZF1, CAST, GLS, GOLGA1, GJB2, B4GALT5, SP3, CERS6, PTPN1, FDX1, DNAAF4, RLIG1, RAB10, ZDHHC21, PNPT1, PTPRM, ZMPSTE24,
WSB2, LRP10, MLLT11, SPTLC2, CEP170, POLG2, EFEMP1, PIGV, TEC, OAS1, IL17RC, ARF4, LRRC14, TCF3, NSUN3, TMEM9B, PPP2R1B, NPTX1, ALG12, BNIP3, CFB, ZC3HAV1, ITPKA, C2orf72, CNTNAP3B,
FTH1, DHX36, MMUT, MAEA, ADI1, EXD2, ATP6AP1, IQSEC1, CHPT1, ARL6IP1, UBE2E2, SERPING1, NIPSNAP1, TPT1, FOXM1, GDPD1, MDK, RPS18, ISG15, SLPI, PCDH18, LSM11, TAF1B, EGLN1, PLEKHA8,
PRPS1L1, FGA, ERGIC2, STAMBP, PDGFB, RGS2, COX6C, LMNB1, FAM20A, RPS6KB1, FGFRL1, PPP1R8, COL3A1, ADGRG1, CYP2R1, FHL1, HAS2, TULP4, ANKRD53, PPP2CB, SAMHD1, UBE2N, DENR, NHP2, TSPAN8,
SAPCD2, PLOD2, FUT4, BCL10, MKI67, ZYX, POLI, RPL17, DENND2A, FOXP1, GPR135, AKR1C3, CTSB, H2BC12, PPP1CB, INHBA, SLC2A4RG, SYN1, PDZRN3, SAMD9L, TSPAN5, TRIP11, ERLEC1, MYO1D, AZI2,
PCTP, SNRPC, PTPRR, PJA2, NUDT4, IGF2R, MXI1, CCNY, LRATD2, TGDS, CHRM3, RTN4, RUNX1, ADIRF, PAH, CXXC5, DHTKD1, KIF20A, GSTM3, RCN2, GBX2, SCN9A, RABGGTB, NFE2, NADK,
CCL20, SUPT3H, PARP8, KTN1, DNMT3B, AP2B1, PINK1, DICER1, NDEL1, APOL2, CPT1A, MAP3K2, ANXA10, PTPN12, FAM114A1, NDUFA12, ACTR2, SRSF7, KHK, RRM2, RPS3, ADGRG6, ACOX1, ZBTB35, TXNIP,
TPI1, C17orf75, MAGED1, SERPINH1, DMTF1, ELOC, LHFPL6, TCF7L2, TMPO, PDXK, SLC16A2, CAMK2N1, RTP4, ARV1, AMFR, DUSP5, HMGB2, ATF3, TTYH2, SRRT, UBALD2, DHRS3, IFI16, PURB, ID2,
ARNT, DPM2, SCOC, TTC7B, YKT6, CDH6, FGF5, CCDC6, COCH, RAP2A, VPS25, CKB, GPRC5A, SNCA, ATG13, CDC42, DHX33, PUM2, CSF3, RNF146, TMEM106B, RAB28, ANAPC7, OXSM, FOXA1,
FANCG, YWHAG, CRYZ, SLC33A2, LYPLA1, SYNJ2BP, APOA2, LPCAT4, PHC2, NKAPD1, MT1X, LAMA5, SKI, MCFD2, JUN, SLC25A12, ERO1A, TUBB4A, DYNLT3, ANXA11, TXNDC12, LITAF, PI4K2B, SEC14L4, KCTD8,
TBL1Y, C5orf15, SAT1, AP3S2, GAPDH, FBXL2, GBP2, TFPI2, CWF19L1, TMEM109, XPO4, PSEN1, SPTLC1, NUCKS1, ZCCHC14, RNF213, MATN2, GLUD1, RBM41, OASL, DOK7, PSMD12, RAB27A, H2BC13, P4HB,
CAV1, OTULINL, COL4A2, CRK, ATPAF1, HSD17B6, SLAIN2, POLR2L, ZNF226, PDGFC, FSD2, PIR, SEL1L, MYL6, HOXC8, PECAM1, NDUFAF1, KAT14, MORF4L1, MCM6, PDLIM5, MID1IP1, GRB10, PABPC3, OGG1,
GIPC1, NREP, WDR27, TMEM97, SLC35H1, TIPE1, FTL, BIRC3, CUL4B, ASIC1, APOH, MX1, CCDC47, VPS13B, KRR1, CNOT11, KLF6, MARCHF6, CALD1, PKD1, PRPS2, EPHA3, NFATC3, FSCN1, P4HA2,
TRPC4AP, TBL1XR1, DHRS2, UBE2M, GALNT3, PHACTR4, MRPS25, HDGF, TCEA3, ZNF518B, PPT2, ANKRD30B, SMNDC1, STT3A, ACAA1, PPIL1, ARL5A, XRN1, SIRAL1, HPSE, WIPF1, CAP1, SLC35F2, MTRF1, DEPDC1B,
CCDC59, DSTN, IFI44, IFI6, FAM216A, TSNAX, IL22RA1, TIMM10B, PYGB, ISL1, NFIA, C8orf44, TTC9C, ZNF480, SERPINB7, CHRM2, SH3RF1, NUP133, CDKN1C, CHRNA5, PWP1, CTHRC1, GRHPR, PSMD5, REPS2,
SMARCA2, RCCD1, ASPH, SLC12A2, SLC35E1, ALKBH6, PTPN21, CCND1, ANXA1, MRPS30, SLC1A1, OSBPL3, GALNT10, ZBTB2, UGDH, DCUN1D5, CDH1, GATA6, ZYG11B, GALNT2, SLC16A1, MED4, H1-4, TM2D3, SPTSSB,
NUP62, GGCX, SESN1, XK, KLF5, FMN2, AZGP1, MARCHF5, EHMT2, SLC16A4, IL15, TMTC1, SLC20A1, TMC7, TMPRSS2, CDC42SE2, GTF2E1, EIF2AK2, VPS26A, BEX1, NR1D2, CLDN1, ATP6V1A, EXPH5, CYB5D2,
RPL6, TTR, TNS4, FGB, DPYSL2, CNOT12, ADAMTS13, ANPEP, ADH6, MAPK13, ROBO4, ELAVL1, GMFB, ENTPD4, C3, SLC9D1, TSC22D2, DAZAP2, PAK2, PLAT, HGS, PNN, BMP2K, KIAA2013, TMEM80,
HMGA2, EIF4A1, PTGS2, ERLIN1, RAP2C, CSF2, MAP3K14, KIAA0319L, ATP6V1G1, TMEM107, GOT1, SWAP70, SCARA5, FASN, DBNDD2, GNAS, DNAJC6, C14orf39, CALB1, MRPL44, PTN, PLEKHA4, CXCL1, PRKAR1A, ZNF419,
IL6R, SEC23A, CHD7, BIRC2, ABCG1, MBNL2, TIMM17A, ATP2A3, SIRPA, SLC35D2, UBP1, SDAD1, ATF5, PUS7, PIDD1, RPN2, CD44, PCIF1, PODXL, RAB14, USP37, SH3GL2, H6PD, PPIC, PTTG1IP,
CLDN14, LRATD1, CXCL3, TFF2, PDCD10, DLC1, GBP5, ZEB1, TMEM59, SNRPD1, TYMS, NUDT10, CASP4, ERLIN2, FAM131B, THAP2, RIF1, WDR72, PDE6D, PCSK9, ZNF30, SEL1L3, IFI44L, PRR15, GTPBP6,
FHL2, TBL1X, LHFPL2, RAP1GDS1, ZNF71, BRWD1, CCDC91, STK10, BAG3, CCDC138, BTBD7, NAP1L2, H2BC17, SERINC2, FUBP1, RPS6KA5, HMMR
